Organism: Homo sapiens
Source: Harmonizome dataset GO Biological Process Annotations 2015
Set type: biological process

Genes (13):
ADM, ASB4, CD34, EMP2, HEY1, HEY2, HIF1AN, KDR, RAMP2, RAP1A, RAPGEF2, TMEM100, XDH

Gene set: regulation of vasculogenesis
Any process that modulates the frequency, rate or extent of vasculogenesis. (Gene Ontology, GO_2001212)
Link: http://amigo.geneontology.org/amigo/term/GO:2001212
